hexose transmembrane transport
Candida albicans SC5314, Gene Ontology annotations

The process in which hexose is transported across a membrane. Hexoses are aldoses with a chain of six carbon atoms in the molecule.

Identifier: GO:0008645
Parent terms: is a monosaccharide transmembrane transport
Child terms with annotated genes: fucose transmembrane transport (1); galactose transmembrane transport (1); D-glucose transmembrane transport (20)
Aspect: biological process
Evidence codes: IDA direct assay; IEP expression pattern; IMP mutant phenotype; ISS sequence or structural similarity

Genes annotated directly (5):
- HGT12 (Hgt12p): acts upstream of or within, IEP PMID:17030998; IDA PMID:17573928; ISS PMID:17030998
- HXT5 (Hxt5p): acts upstream of or within, IEP PMID:17030998
- NAG3 (Nag3p): acts upstream of or within, IMP PMID:12076781
- NAG4 (Nag4p): acts upstream of or within, IMP PMID:12076781
- NAG6 (dynamin-like GTPase): acts upstream of or within, IMP PMID:12076781

Further genes annotated to more specific terms (21):
CAALFM_C112930CA CAALFM_C209280CA GAL1 HGT1 HGT10 HGT13 HGT14 HGT16 HGT17 HGT18 HGT19 HGT2 HGT20 HGT3 HGT4 HGT5 HGT6 HGT7 HGT8 HGT9 ITR1
